# GO0030502 negative regulation of bone mineralization

Organism: Mus musculus
Source: miEAA, miRWalk GO mature

microRNAs (2):
- mmu-miR-124-3p
- mmu-miR-145a-5p
